Set: Positive Regulation of Protein Transport (GO:0051222)
Species: Homo sapiens
Database: Enrichr library GO Biological Process 2026
Set type: genes annotated to a Gene Ontology biological process
Resource: http://www.geneontology.org/

Genes (75):
- IER3IP1 (immediate early response 3 interacting protein 1)
- GOLPH3 (golgi phosphoprotein 3)
- PPARG (peroxisome proliferator activated receptor gamma)
- UNC13B (unc-13 homolog B)
- GOLPH3L (golgi phosphoprotein 3 like)
- SYTL4 (synaptotagmin like 4)
- ANXA13 (annexin A13)
- ACSL3 (acyl-CoA synthetase long chain family member 3)
- FRMD4A (FERM domain containing 4A)
- PPID (peptidylprolyl isomerase D)
- APP (amyloid beta precursor protein)
- POFUT3 (protein O-fucosyltransferase 3)
- VPS28 (VPS28 subunit of ESCRT-I)
- CHP1 (calcineurin like EF-hand protein 1)
- EXPH5 (exophilin 5)
- TGFB1 (transforming growth factor beta 1)
- FGB (fibrinogen beta chain)
- MYH10 (myosin heavy chain 10)
- IGF1 (insulin like growth factor 1)
- ADAM8 (ADAM metallopeptidase domain 8)
- PGRMC1 (progesterone receptor membrane component 1)
- DNM1L (dynamin 1L)
- RXRA (retinoid X receptor alpha)
- INS (insulin)
- ZFAND1 (zinc finger AN1-type containing 1)
- KIF20B (kinesin family member 20B)
- CEP131 (centrosomal protein 131)
- RACK1 (receptor for activated C kinase 1)
- VAMP2 (vesicle associated membrane protein 2)
- PDCD10 (programmed cell death 10)
- PCM1 (pericentriolar material 1)
- ANG (angiogenin)
- PCNT (pericentrin)
- ACHE (acetylcholinesterase (Yt blood group))
- RAB29 (RAB29, member RAS oncogene family)
- TMEM97 (transmembrane protein 97)
- CLN3 (CLN3 lysosomal/endosomal transmembrane protein, battenin)
- MYO18A (myosin XVIIIA)
- APBB1 (amyloid beta precursor protein binding family B member 1)
- TMED10 (transmembrane p24 trafficking protein 10)
- RIPOR1 (RHO family interacting cell polarization regulator 1)
- CNST (consortin, connexin sorting protein)
- ADAM9 (ADAM metallopeptidase domain 9)
- CEP290 (centrosomal protein 290)
- ANKRD1 (ankyrin repeat domain 1)
- ARF6 (ARF GTPase 6)
- IL1A (interleukin 1 alpha)
- ERGIC3 (ERGIC and golgi 3)
- TNF (tumor necrosis factor)
- CD2AP (CD2 associated protein)
- PLA2G1B (phospholipase A2 group IB)
- BMP6 (bone morphogenetic protein 6)
- ATP2C1 (ATPase secretory pathway Ca2+ transporting 1)
- TGFB3 (transforming growth factor beta 3)
- FGA (fibrinogen alpha chain)
- TPR (translocated promoter region, nuclear basket protein)
- POFUT4 (protein O-fucosyltransferase 4)
- APOE (apolipoprotein E)
- TREM2 (triggering receptor expressed on myeloid cells 2)
- TGFB2 (transforming growth factor beta 2)
- OAZ2 (ornithine decarboxylase antizyme 2)
- ICE1 (interactor of little elongation complex ELL subunit 1)
- FGG (fibrinogen gamma chain)
- PPIA (peptidylprolyl isomerase A)
- OAZ1 (ornithine decarboxylase antizyme 1)
- B3GAT3 (beta-1,3-glucuronyltransferase 3)
- ABCG1 (ATP binding cassette subfamily G member 1)
- ATP13A2 (ATPase cation transporting 13A2)
- CD33 (CD33 molecule)
- RUFY3 (RUN and FYVE domain containing 3)
- PLK3 (polo like kinase 3)
- ASPH (aspartate beta-hydroxylase)
- TENM1 (teneurin transmembrane protein 1)
- PRR5L (proline rich 5 like)
- APBB3 (amyloid beta precursor protein binding family B member 3)
